HSPA12B (Homo sapiens): relations recorded in curated interaction databases

HSPA12B interacts with ADGRL2 (BioGRID) [PMID 33957083]; AIFM1 (BioGRID) [PMID 33961781]; AKAP12 (BioGRID) [PMID 33957083, 33961781]; AP3D1 (BioGRID) [PMID 33957083]; AP5M1 (BioGRID) [PMID 33961781]; AQP3 (BioGRID) [PMID 33961781]; ARHGAP35 (BioGRID) [PMID 33961781]; ARHGEF10 (BioGRID) [PMID 33957083]; BSG (BioGRID) [PMID 26186194, 33961781]; BUB1B (BioGRID) [PMID 33957083]; CCDC77 (BioGRID) [PMID 33957083]; CEP131 (BioGRID) [PMID 33957083]; CEP89 (BioGRID) [PMID 33957083]; CYSRT1 (IntAct/BioGRID) [PMID 32296183]; DCTN1 (BioGRID) [PMID 33957083]; DNAJA2 (BioGRID) [PMID 33957083]; EEF2K (BioGRID) [PMID 33957083, 33961781]; EFEMP2 (IntAct/BioGRID) [PMID 32296183]; ENTR1 (BioGRID) [PMID 33957083]; EPB41L3 (BioGRID) [PMID 33961781]; EPHA2 (BioGRID) [PMID 33957083]; FAM174A (BioGRID) [PMID 33961781]; FAM193A (BioGRID) [PMID 33957083]; FCGR3A (BioGRID) [PMID 33961781]; FERMT2 (BioGRID) [PMID 33957083].
HSPA12B interacts with FTSJ3 (BioGRID) [PMID 33957083]; HK1 (BioGRID) [PMID 33957083]; HSPA12A (IntAct/BioGRID) [PMID 32296183, 33957083, 33961781]; KRT31 (IntAct/BioGRID) [PMID 25416956, 32296183]; KRT34 (IntAct/BioGRID) [PMID 32296183]; KRT40 (IntAct/BioGRID) [PMID 25416956]; KRTAP10-8 (IntAct/BioGRID) [PMID 32296183]; MALSU1 (BioGRID) [PMID 33961781]; MAP7D2 (BioGRID) [PMID 33957083]; MAPRE1 (BioGRID) [PMID 33957083]; MAPT (IntAct) [PMID 35063084]; NBPF19 (BioGRID) [PMID 32296183]; NME7 (BioGRID) [PMID 33961781]; NOTCH2NLA (IntAct/BioGRID) [PMID 25416956, 32296183]; NOTCH2NLC (IntAct) [PMID 32296183]; NR3C1 (BioGRID) [PMID 31182584]; PAGR1 (BioGRID) [PMID 33961781]; PLEKHG4 (BioGRID) [PMID 33961781]; PMS1 (BioGRID) [PMID 33957083]; PODXL (IntAct/BioGRID) [PMID 28514442, 33961781]; PPM1E (BioGRID) [PMID 33961781]; PPP6R1 (BioGRID) [PMID 33957083]; PPP6R2 (BioGRID) [PMID 33957083]; RASAL2 (BioGRID) [PMID 33957083]; RCN1 (BioGRID) [PMID 33957083].
HSPA12B interacts with RCN2 (BioGRID) [PMID 33957083]; SNAP23 (BioGRID) [PMID 33957083]; SNX29 (BioGRID) [PMID 33957083]; SPTAN1 (BioGRID) [PMID 33957083]; SPTBN1 (BioGRID) [PMID 33957083]; TNIK (BioGRID) [PMID 33957083]; TRAF2 (IntAct/BioGRID) [PMID 32296183]; TRIM25 (BioGRID) [PMID 33961781]; USP10 (BioGRID) [PMID 33957083]; VANGL1 (BioGRID) [PMID 33957083]; VWA8 (BioGRID) [PMID 33961781]; WDR41 (BioGRID) [PMID 33957083]; WDR62 (BioGRID) [PMID 33957083]; YTHDF1 (BioGRID) [PMID 33961781]; ZC3H7A (BioGRID) [PMID 33957083, 33961781]; ZNG1A (BioGRID) [PMID 26186194, 33961781].